abnormality of the eye
Homo sapiens, Harmonizome dataset HPO Gene-Disease Associations

Link: http://compbio.charite.de/hpoweb/showterm?id=HP:0000478
Set type: phenotype
Association: gene-phenotype associations by mapping disease genes to disease phenotypes
Measurement: association by data aggregation

Genes (1618):
A2ML1, AAAS, AARS2, AASS, ABCA1, ABCA12, ABCA4, ABCB6, ABCB7, ABCC6, ABCC8, ABCC9, ABCD1, ABCD3, ABCD4, ABHD12, ABHD5, ACADS, ACADSB, ACO2, ACOX1, ACSL4, ACTA1, ACTA2, ACTB,
ACTG1, ACVR1, ACVRL1, ACY1, ADA2, ADAM17, ADAM9, ADAMTS10, ADAMTS17, ADAMTS18, ADAMTS2, ADAMTSL2, ADAMTSL4, ADAR, ADAT3, ADGRG1, ADGRV1, ADK, ADRA2B, ADSL, AFG3L2, AGA, AGK, AGL, AGRN,
AGXT, AHDC1, AHI1, AIMP1, AIPL1, AIRE, AKT1, AKT3, ALDH18A1, ALDH1A3, ALDH3A2, ALDH5A1, ALDH7A1, ALDOA, ALG1, ALG11, ALG13, ALG2, ALG3, ALG6, ALG8, ALMS1, ALOX12B, ALOXE3, ALPL,
ALS2, ALX1, ALX3, ALX4, AMACR, AMER1, AMMECR1, AMPD2, ANK1, ANKH, ANKRD11, ANKRD55, ANO10, ANOS1, ANTXR1, AP1S1, AP1S2, AP3B1, AP4E1, AP4M1, APC, APOA1, APOB, APOC2, APOE,
APTX, ARHGAP31, ARID1A, ARID1B, ARL13B, ARL2BP, ARL6, ARNT2, ARSA, ARSB, ARSL, ARVCF, ARX, ASAH1, ASCL1, ASNS, ASPA, ASPH, ASXL1, ATCAY, ATIC, ATM, ATN1, ATOH7, ATP10A,
ATP13A2, ATP1A2, ATP1A3, ATP2B3, ATP5F1A, ATP6V0A2, ATP7B, ATP8A2, ATR, ATRIP, ATRX, ATXN1, ATXN10, ATXN2, ATXN3, ATXN7, ATXN8, ATXN8OS, AUH, AVP, B3GALNT2, B3GALT6, B3GAT3, B3GLCT, B3GNT1,
B4GALNT1, B4GALT7, B9D1, B9D2, BANF1, BAP1, BAZ1B, BBIP1, BBS1, BBS10, BBS12, BBS2, BBS4, BBS5, BBS7, BBS9, BCAP31, BCOR, BCR, BCS1L, BDNF, BEAN1, BEST1, BFSP1, BFSP2,
BIN1, BIRC3, BLNK, BLOC1S3, BLOC1S6, BMP1, BMP2, BMP4, BMPER, BPNT2, BRAF, BRCA2, BRIP1, BTD, BTK, BTRC, BUB1, BUB1B, BUB3, C12orf57, C19orf12, C1QTNF5, C4A, C9orf72, CA2,
CA4, CA8, CABP4, CACNA1A, CACNA1D, CACNA1F, CACNA2D4, CACNB4, CALR, CAMTA1, CANT1, CAPN5, CARD9, CASK, CASR, CAV1, CBL, CBS, CC2D2A, CCBE1, CCDC22, CCND2, CCNQ, CD151, CD19,
CD247, CD79A, CD79B, CD96, CDH23, CDH3, CDHR1, CDK4, CDK5RAP2, CDKL5, CDKN1C, CDKN2A, CDKN2B, CDKN2D, CDON, CEP152, CEP164, CEP290, CEP41, CEP57, CEP83, CERKL, CERS3, CFAP418, CFH,
CHAT, CHCHD10, CHD7, CHEK2, CHL1, CHM, CHMP1A, CHMP4B, CHN1, CHRDL1, CHRNA1, CHRNA7, CHRNB1, CHRND, CHRNE, CHRNG, CHST14, CHST3, CHST6, CHSY1, CIB2, CISD2, CITED2, CLCN2, CLCN7,
CLCNKB, CLDN16, CLDN19, CLEC7A, CLIP2, CLN3, CLN5, CLN6, CLN8, CLP1, CLPP, CLRN1, CNBP, CNGA1, CNGA3, CNGB1, CNGB3, CNNM4, CNTN1, CNTN2, CNTN4, COA5, COG4, COG8, COL11A1,
COL11A2, COL18A1, COL1A1, COL1A2, COL27A1, COL2A1, COL3A1, COL4A1, COL4A3, COL4A4, COL4A5, COL5A1, COL5A2, COL7A1, COL8A2, COL9A1, COL9A2, COL9A3, COLEC11, COLQ, COMT, COQ2, COX10, COX14, COX15,
COX20, COX6B1, COX7B, CP, CPAP, CPLANE1, CPT2, CRB1, CRBN, CREBBP, CRKL, CRPPA, CRTAP, CRX, CRYAA, CRYAB, CRYBA1, CRYBA2, CRYBA4, CRYBB1, CRYBB2, CRYBB3, CRYGB, CRYGC, CRYGD,
CRYGS, CSPP1, CST3, CTC1, CTCF, CTDP1, CTLA4, CTNNB1, CTNND2, CTNS, CTSA, CTSD, CTSH, CTSK, CYB5R3, CYBA, CYBB, CYFIP1, CYP1B1, CYP24A1, CYP27A1, CYP4V2, CYP7B1, DARS1, DARS2,
DBH, DCHS1, DCN, DCTN1, DCX, DDB2, DDC, DDHD2, DDOST, DDR2, DDX11, DDX59, DGUOK, DHCR24, DHCR7, DHDDS, DHODH, DIS3L2, DKC1, DLAT, DLG3, DLX5, DMPK, DNA2, DNAI1,
DNAJC19, DNAJC6, DNASE1L3, DNM1L, DNM2, DNMT1, DNMT3B, DOCK6, DOCK7, DOK7, DPAGT1, DPM1, DPM2, DPP6, DPYD, DRD5, DSE, DSG4, DST, DTNBP1, DUSP6, DUX4, DYNC2H1, DYNC2I1, DYNC2I2,
DYRK1A, EARS2, EBP, ECM1, EDN3, EDNRA, EDNRB, EEF2, EFEMP1, EFEMP2, EFNB1, EGR2, EHMT1, EIF2AK3, EIF2B1, EIF2B2, EIF2B3, EIF2B4, EIF2B5, ELN, ELOVL4, ELOVL5, ELP1, ELP4, EMX2,
ENG, EOGT, EPG5, EPHA2, EPHX1, EPHX2, EPM2A, EPS8L3, ERBB3, ERCC1, ERCC2, ERCC3, ERCC4, ERCC5, ERCC6, ERCC8, ERF, ERLIN2, ERMARD, ESCO2, ETFA, ETFB, ETFDH, ETHE1, EVC,
EVC2, EXOSC3, EYA1, EYS, EZH2, FA2H, FAM111A, FAM111B, FAM161A, FAM20C, FANCA, FANCB, FANCC, FANCD2, FANCE, FANCF, FANCG, FANCI, FANCL, FANCM, FARS2, FAS, FASTKD2, FAT4, FBLN5,
FBN1, FBN2, FBXL4, FBXO31, FBXO7, FBXW4, FERMT1, FEZF1, FGD1, FGF10, FGF14, FGF17, FGF20, FGF23, FGF3, FGF5, FGF8, FGFR1, FGFR2, FGFR3, FH, FIG4, FKBP10, FKBP14, FKRP,
FKTN, FLCN, FLII, FLNA, FLNB, FLRT3, FLVCR1, FMR1, FNBP4, FOXC1, FOXC2, FOXE3, FOXG1, FOXL2, FOXP1, FOXRED1, FRAS1, FREM1, FREM2, FRG1, FRMD7, FSCN2, FTL, FUCA1, FXN,
FZD4, G6PC1, GABRD, GALC, GALK1, GALNS, GALNT3, GALNTL5, GALT, GAN, GATA1, GATA2, GATA3, GATA4, GATA5, GATA6, GBA1, GBA2, GCDH, GCH1, GCK, GCM2, GDF1, GDF2, GDF3,
GDF5, GDF6, GFER, GFM1, GFPT1, GGCX, GHR, GJA1, GJA3, GJA5, GJA8, GJB1, GJB2, GJB3, GJB4, GJB6, GJC2, GK, GLA, GLB1, GLE1, GLI2, GLI3, GLIS3, GLRB,
GM2A, GMPPA, GMPPB, GNA11, GNAQ, GNAS, GNAT1, GNAT2, GNE, GNPAT, GNPTAB, GNPTG, GORAB, GP1BB, GPC3, GPC4, GPIHBP1, GPR143, GPR179, GRIA3, GRIP1, GRK1, GRM1, GRM6, GRN,
GSC, GSN, GSS, GTF2H5, GTF2I, GTF2IRD1, GUCA1A, GUCA1B, GUCY2D, GUSB, H19, HADHA, HADHB, HARS1, HARS2, HBA1, HBA2, HBB, HCCS, HCRT, HDAC4, HDAC6, HDAC8, HDAC9, HERC2,
HESX1, HEXA, HEXB, HGD, HGSNAT, HHAT, HIRA, HLA-B, HLA-DPB1, HLA-DQB1, HLA-DRB1, HLCS, HMGA2, HMGB3, HMX1, HOXA1, HOXA13, HOXB1, HPGD, HPS1, HPS3, HPS4, HPS5, HPS6, HR,
HRAS, HS6ST1, HSD11B2, HSD17B10, HSD17B4, HSD3B7, HSF4, HSPD1, HSPG2, HTT, HYCC1, HYLS1, ICOS, IDH3B, IDS, IDUA, IER3IP1, IFIH1, IFITM5, IFT122, IFT140, IFT172, IFT27, IFT43, IFT80,
IGBP1, IGF1, IGFBP7, IGHM, IGLL1, IKBKG, IL10, IL11RA, IL12B, IL12RB2, IL17F, IL17RA, IL17RD, IL1RAPL1, IL23R, IL2RA, IL2RB, IMPDH1, IMPG1, IMPG2, INPP5E, INPPL1, INS, INSR, INVS,
IQCB1, IRX5, ITCH, ITGA8, ITM2B, ITPR1, JAG1, JAK2, JAM3, KANSL1, KAT6B, KCNA1, KCNAB2, KCNC3, KCND3, KCNE5, KCNJ1, KCNJ11, KCNJ13, KCNJ2, KCNQ1OT1, KCNQ2, KCNQ3, KCNV2, KCTD1,
KCTD7, KDM5C, KDM6A, KERA, KIF11, KIF1B, KIF1C, KIF21A, KIF2A, KIF7, KIFBP, KISS1R, KIT, KIZ, KL, KLHL7, KLLN, KMT2A, KMT2D, KRAS, KRIT1, KRT1, KRT10, KRT12, KRT14,
KRT16, KRT17, KRT3, KRT5, KRT6A, KRT6B, KRT71, KRT74, KRT81, KRT83, KRT86, L1CAM, L2HGDH, LAMA1, LAMA3, LAMB1, LAMB2, LAMP2, LARGE1, LARS2, LBR, LCA5, LCAT, LDLR, LEMD3,
LETM1, LHX3, LHX4, LIFR, LIG4, LIMK1, LIPH, LMNA, LMNB1, LMX1B, LPAR6, LPIN2, LPL, LRAT, LRBA, LRIT3, LRMDA, LRP2, LRP4, LRP5, LRPPRC, LRRC8A, LTBP2, LTBP4, LYST,
LZTFL1, MAF, MAFB, MAGEL2, MAK, MALT1, MAMLD1, MAN1B1, MAN2B1, MANBA, MAP2K1, MAP2K2, MAPK1, MAPK8IP3, MAPT, MARS2, MASP1, MBD5, MBTPS2, MC1R, MCOLN1, MECP2, MED12, MEF2C, MEFV,
MEGF8, MEIS2, MERTK, MFN2, MFRP, MFSD8, MGME1, MGP, MID1, MID2, MIPOL1, MIR184, MITF, MKKS, MKS1, MLH1, MLPH, MLX, MMACHC, MMADHC, MMP1, MMP14, MMP2, MMUT, MOCS1,
MOCS2, MOG, MOGS, MPC1, MPDU1, MPL, MPLKIP, MPST, MPV17, MPZ, MRE11, MSH2, MSH6, MSX2, MT-ATP8, MT-CO1, MT-CO2, MT-CO3, MT-CYB, MT-ND1, MT-ND2, MT-ND4, MT-ND5, MT-ND6, MT-TE,
MT-TF, MT-TH, MT-TK, MT-TL1, MT-TP, MT-TQ, MT-TS1, MT-TS2, MT-TW, MTAP, MTFMT, MTM1, MTO1, MTPAP, MTR, MTRFR, MTRR, MTTP, MUSK, MVK, MYD88, MYH11, MYH3, MYH8, MYH9,
MYO5A, MYO7A, MYOC, NAA10, NAGA, NALCN, NBAS, NCF1, NCF2, NCF4, NDE1, NDN, NDP, NDRG1, NDUFA1, NDUFA10, NDUFA11, NDUFA12, NDUFA2, NDUFA9, NDUFAF1, NDUFAF2, NDUFAF3, NDUFAF4, NDUFAF5,
NDUFAF6, NDUFB3, NDUFB9, NDUFS1, NDUFS2, NDUFS3, NDUFS4, NDUFS6, NDUFS7, NDUFS8, NDUFV1, NDUFV2, NEB, NEK2, NELFA, NEU1, NEXMIF, NF1, NF2, NFIX, NHLRC1, NHP2, NHS, NIN, NIPAL4,
NIPBL, NKX2-5, NLRP1, NLRP3, NME1, NMNAT1, NOD2, NOG, NOP10, NOP56, NOTCH1, NOTCH2, NOTCH3, NPC1, NPC2, NPHP1, NPHP3, NPHP4, NR2E3, NR2F1, NR4A2, NRAS, NRL, NRXN1, NSD1,
NSD2, NSDHL, NSMF, NSUN2, NT5C2, NTF4, NTNG1, NTRK1, NUBPL, NUP62, NYX, OAT, OCA2, OCLN, OCRL, OFD1, OPA1, OPA3, OPHN1, OPN1LW, OPN1MW, OPN1SW, OPTN, ORAI1, ORC1,
OSMR, OTX2, P2RY11, P3H1, P3H2, PABPN1, PAFAH1B1, PAH, PALB2, PANK2, PAPSS2, PAX1, PAX2, PAX3, PAX6, PCARE, PCDH15, PCK1, PCNA, PCNT, PCYT1A, PDE4D, PDE6A, PDE6B, PDE6C,
PDE6D, PDE6G, PDE6H, PDGFB, PDGFRB, PDHA1, PDHX, PDP1, PDSS1, PDSS2, PDYN, PDZD7, PEPD, PET100, PEX1, PEX10, PEX11B, PEX12, PEX13, PEX14, PEX16, PEX19, PEX2, PEX26, PEX3,
PEX5, PEX6, PEX7, PGAP3, PGK1, PHF6, PHGDH, PHOX2A, PHOX2B, PHYH, PIEZO2, PIGA, PIGL, PIGN, PIGO, PIGT, PIGV, PIK3CA, PIK3R1, PIK3R2, PIK3R5, PIKFYVE, PITPNM3, PITX2, PITX3,
PKP1, PLA2G5, PLA2G6, PLCD1, PLCG2, PLEC, PLG, PLOD1, PLOD3, PLP1, PMM2, PMP22, PMS2, PNPLA1, PNPLA6, POC1A, POC1B, POLA1, POLD1, POLG, POLG2, POLH, POLR1C, POLR1D, POLR3A,
POLR3B, POMGNT1, POMGNT2, POMK, POMT1, POMT2, POR, PORCN, POT1, POU1F1, POU6F2, PPIB, PPP2R2B, PPT1, PQBP1, PRCD, PRDM16, PRDM5, PREPL, PRICKLE2, PRIMPOL, PRKAR1A, PRKCG, PRNP, PROC,
PROK2, PROKR2, PROM1, PROP1, PROS1, PRPF3, PRPF31, PRPF4, PRPF6, PRPF8, PRPH2, PRPS1, PRRT2, PRRX1, PRSS12, PRSS56, PRTN3, PRX, PSAP, PSAT1, PSMB8, PTCH1, PTCH2, PTDSS1, PTEN,
PTF1A, PTH, PTH1R, PTPN11, PTPN2, PTPN22, PUF60, PUS1, PXDN, PYCR1, QARS, RAB18, RAB23, RAB27A, RAB28, RAB3GAP1, RAB3GAP2, RAB40AL, RAD21, RAD50, RAD51C, RAF1, RAG1, RAG2, RAI1,
RAPSN, RARB, RARS2, RASA1, RAX, RAX2, RB1, RBBP8, RBCK1, RBM10, RBM8A, RBP3, RBP4, RBPJ, RCVRN, RD3, RDH12, RDH5, RECQL4, RET, RFC2, RGR, RGS9, RGS9BP, RHO,
RIMS1, RIPK4, RIT1, RLBP1, RMRP, RNASEH2A, RNASEH2B, RNASEH2C, RNASET2, RNF216, RNU4ATAC, ROBO3, ROM1, ROR2, RP1, RP1L1, RP2, RP9, RPE65, RPGR, RPGRIP1, RPGRIP1L, RPIA, RPL35A, RPS19,
RPS6KA3, RRM2B, RS1, RTEL1, RUBCN, RUNX2, RXYLT1, RYR1, SACS, SAG, SALL1, SALL2, SALL4, SAMD9, SAMHD1, SAR1B, SAT1, SATB2, SBF2, SC5D, SCARF2, SCN1A, SCN2A, SCN4A, SCN8A,
SCN9A, SCO2, SCP2, SDCCAG8, SDHA, SDHB, SDHC, SDHD, SEC23A, SELENON, SEM1, SEMA3A, SEMA3E, SEMA4A, SEMA5A, SEPTIN9, SERPINH1, SERPINI1, SETBP1, SETX, SF3B4, SFXN4, SH2B1, SH2B3, SH3BP2,
SH3PXD2B, SH3TC2, SHANK3, SHH, SHOC2, SIL1, SIM1, SIX1, SIX3, SIX5, SIX6, SKI, SKIC2, SKIC3, SLC12A6, SLC16A12, SLC16A2, SLC17A5, SLC19A2, SLC19A3, SLC20A2, SLC24A5, SLC25A1, SLC25A15, SLC25A19,
SLC25A22, SLC25A4, SLC26A2, SLC29A3, SLC2A1, SLC2A10, SLC33A1, SLC35A2, SLC36A2, SLC37A4, SLC38A8, SLC39A13, SLC39A4, SLC39A5, SLC3A1, SLC45A2, SLC4A11, SLC4A4, SLC52A2, SLC52A3, SLC6A19, SLC6A20, SLC6A8, SLC7A14, SLC9A6,
SLCO2A1, SLCO5A1, SLITRK6, SLX4, SMAD3, SMAD4, SMARCA4, SMARCAL1, SMARCB1, SMARCE1, SMC1A, SMC3, SMCHD1, SMOC1, SMPD1, SMS, SNAI2, SNAP29, SNIP1, SNRNP200, SNRPN, SNX10, SNX3, SOBP, SOS1,
SOST, SOX10, SOX11, SOX18, SOX2, SOX3, SOX9, SPART, SPAST, SPATA7, SPECC1L, SPEG, SPG11, SPG7, SPINT2, SPR, SPRED1, SPRY4, SPTBN2, SRCAP, SRD5A3, ST14, ST3GAL5, STAC3, STAMBP,
STAT1, STAT3, STAT4, STIM1, STRA6, STRADA, STS, STT3B, STUB1, STXBP1, SUCLA2, SUFU, SULF1, SUMF1, SUOX, SURF1, SYNJ1, SYT14, SZT2, TACO1, TACR3, TACSTD2, TAF2, TAFAZZIN, TAP1,
TAP2, TAPBP, TAT, TBC1D20, TBC1D24, TBC1D7, TBCE, TBL2, TBP, TBX1, TBX15, TBX2, TBX22, TBX4, TCF12, TCF3, TCF4, TCIRG1, TCOF1, TCTN1, TCTN2, TCTN3, TDRD7, TEAD1, TENM3,
TERC, TERT, TET2, TFAP2A, TFAP2B, TFG, TGFB1, TGFB2, TGFB3, TGFBI, TGFBR1, TGFBR2, TGIF1, TGM1, TH, THOC6, THPO, THRB, TIMM8A, TIMP3, TINF2, TLR4, TMCO1, TMEM114, TMEM126A,
TMEM138, TMEM216, TMEM231, TMEM237, TMEM67, TMEM70, TMEM98, TNF, TNFRSF11A, TNFRSF11B, TNFRSF13B, TNFRSF1A, TNFSF11, TNFSF4, TNXB, TOPORS, TP53, TP63, TPI1, TPM2, TPM3, TPP1, TRAF3IP2, TRAPPC11, TRAPPC2,
TRAPPC9, TREM2, TREX1, TRIM32, TRIM37, TRPM1, TRPV3, TRPV4, TSC1, TSC2, TSEN34, TSEN54, TSFM, TSPAN12, TSPYL1, TTBK2, TTC19, TTC21B, TTC8, TTI2, TTN, TTPA, TTR, TUB, TUBA8,
TUBB, TUBB2B, TUBB3, TUBB4A, TUBG1, TUBGCP6, TUFM, TULP1, TWIST1, TWIST2, TWNK, TYK2, TYMP, TYR, TYROBP, TYRP1, UBA1, UBE2A, UBE3A, UBE3B, UBIAD1, UBR1, UCHL1, UFD1, UGT1A1,
UMPS, UNC119, UROC1, UROS, USB1, USH1C, USH1G, USH2A, VAMP1, VARS2, VCAN, VHL, VIM, VLDLR, VPS13A, VPS13B, VSX1, VSX2, WAS, WASHC5, WDPCP, WDR11, WDR19, WDR35, WDR36,
WDR45, WDR81, WFS1, WHRN, WIPF1, WNK1, WNT1, WNT10A, WNT10B, WNT3, WNT5A, WRAP53, WRN, WT1, WWOX, XPA, XPC, XYLT1, YAP1, YARS2, YWHAE, ZBTB16, ZBTB18, ZBTB20, ZBTB24,
ZC4H2, ZDHHC9, ZEB1, ZEB2, ZFHX4, ZFP90, ZFPM2, ZFYVE26, ZIC2, ZMPSTE24, ZNF335, ZNF365, ZNF423, ZNF469, ZNF513, ZNF592, ZNF644, ZSWIM6
